Organism: Sus scrofa
Source: Gene Ontology annotations
Aspect: biological process
Evidence codes: IEA electronic annotation

Genes annotated directly (3):
- ERBB4 (erb-b2 receptor tyrosine kinase 4): involved in, IEA
- EREG (epiregulin): involved in, IEA
- NRG4 (neuregulin 4): involved in, IEA

GO term: ERBB4-ERBB4 signaling pathway
The series of molecular signals initiated by binding of a ligand to the tyrosine kinase receptor ERBB4, followed by ligand-induced homodimerization of ERBB4 and transmission of the signal into the cell by the homodimeric ERBB4 complex. The pathway ends with regulation of a downstream cellular process, e.g. transcription.
Identifier: GO:0038138
Synonyms: ERBB4 homodimeric signaling pathway; ERBB4-ERBB4 signalling pathway; HER4-HER4 signaling pathway
Parent terms: is a ERBB4 signaling pathway
